H3118
Homo sapiens, Harmonizome dataset DepMap CRISPR Gene Dependency

cell line derived from -666 (Catalogue of Somatic Mutations In Cancer)

Link: https://depmap.org/portal/cell_line/ACH-002239
Set type: cell line
Association: gene-cell line associations by sensitivity of cell line to gene knockdown
Measurement: relative cell proliferation

Genes (1257):
KIF25, ANXA10, ZNF630, CAB39L, ARHGAP8, USH1C, SESTD1, ZNF354C, ODF2L, FAM110A, CRBN, AMTN, NOTCH3, TAS2R20, RFESD, PEG3, CHL1, CYBB, PLS3, GAREM1, ARL14EPL, PIGP, DCANP1, ZNF585B, PARP11,
PTTG2, MCOLN3, CSTPP1, TIGAR, PLSCR1, DNAAF11, MINDY3, SLC22A10, ADAM10, TNNI3K, PNMA2, TLR6, VPS13B, ZNF879, ZNF555, CERS5, ZNF502, METRNL, SLC39A12, PROKR2, PTGR2, TNFSF13, ZCCHC14, CETN3, ABCA5,
BEX4, TAAR1, KIF4B, PDGFC, ADORA1, RFTN1, ARHGAP35, TGFBR2, GPR160, RSF1, CPO, CNOT10, SKAP2, YPEL2, EPB41L4B, PLPP1, RRH, PLAAT2, ZNF684, GOPC, EDARADD, KDM2B, PLA2G4C, REPS1, MAML1,
HIGD1C, SCN7A, UGT1A9, DCLK3, MB, ZNF682, ZNF530, KRT82, HDLBP, GLRA2, C6orf62, VPS26C, ANGEL1, APCS, SH2D4A, MEIS1, ZNF148, KPTN, CACNG2, FAM220A, ZNF493, HYAL4, CACNG1, DEFB1, SGTA,
ACOT4, PPM1A, FBXL3, CD3E, ARNT2, XPO6, RUNX3, PLPP4, DENND5B, PDZD9, TMCO2, GLDN, ZCWPW2, ZFAND1, CNTN6, SH3GL3, ZNF776, SNTN, RBPJ, WNT6, PLA2G4A, PRDM15, ARFIP1, ZNF583, TYW3,
FSHR, MAP3K7CL, CEP162, BCAT2, TANC2, ZNF471, IFT88, SPEF2, HSD17B14, SULT1E1, SNX6, PRSS3, GLCE, OTUB2, GIPC2, ALKBH1, ARRB2, C6orf47, ELOVL4, IQSEC1, PER1, TEX101, PPT1, DNAJC10, TERB2,
YES1, TNRC18, TRIM34, PTPN4, ZNF865, MTMR1, CCR1, ZNF501, TPH1, COMMD2, SAXO2, PLCB1, CKLF, SPINT4, ZBED8L, NUCKS1, C6orf163, SUMF1, UBE2B, HYKK, LPGAT1, TEX55, RMDN2, SCN3A, RGS13,
AFG1L, DDIT4L, RTKN2, MPIG6B, SPANXN3, CYTH1, ESR2, RIOK3, PAIP2B, SPX, SERPINB4, SPINK14, BPIFA3, TMPRSS11D, PCLO, LHFPL1, APLNR, ZNF432, PPT2, PAM, ERP44, SMC1B, PRR3, INIP, KRIT1,
PTCH1, POLR3G, CFAP92, CCDC152, SLCO3A1, SEMA6D, ZNF462, CYP4Z1, OTUD6B, RUBCNL, NBEAL1, GID8, RBMS1, BMP5, GPR87, JAGN1, PI4K2B, PPIL3, SMCO1, RLIM, TAGLN3, CRTAM, ANKRD34C, ITCH, CD34,
LRCH2, AHDC1, TM9SF2, RELCH, EML4, CXorf58, CCDC175, DAPL1, XPA, ATF2, TSPAN12, ALOX5, ZNF625, FBXO38, SNX17, FOS, SH3RF1, LMX1A, ZSCAN5A, CD59, KCNS2, STAT4, DIXDC1, KISS1, ISM1,
WDR17, CTDSP1, FCER2, MAGEB18, KICS2, LIG4, PGC, LRRC1, HYCC1, IL20, MTF2, LARP7, PXYLP1, PSENEN, PTPRE, SLC12A8, AZGP1, NCKAP5L, ZNF69, TMEM184C, CFAP43, SMAD7, RAPGEF5, FIMP1, ZNF26,
SSMEM1, NME9, RSAD2, MGST2, RRAS2, CCDC146, CPVL, RAB21, CCDC69, MYO10, GXYLT1, SELENOO, NCOA3, PAPPA, SPINK8, TSPAN14, IFIT1, BAZ2B, UBE2U, DNASE2B, ELMOD1, EFHB, ABCB4, SLC35A1, TCEAL7,
PDZD11, PLXNA2, BOD1L1, MOB2, TMEM259, TAS2R13, OSBPL8, JAK1, TGFBR1, LPCAT2, EIF4ENIF1, ADAMTS3, ACSL5, TSTD2, CCDC122, SMARCC2, BMP4, SNTA1, B3GNT5, BLTP3B, IL7, EPPIN, TOMM20L, PTPRK, MUCL1,
SLC12A1, ZNF571, ENPP3, C3orf18, UGT3A2, APOL2, ADAM21, REG3A, ZNF334, SCGB1D4, CCR2, EPYC, SLC30A6, CDK17, ZNF347, MAMDC2, KCNE3, TAS2R10, RAPGEF1, ZNF599, TNFRSF10A, ZNF667, RHOBTB1, KRT1, CACNA2D1,
OAT, TMEM92, TMC6, BRS3, NCR1, TDRKH, MAK, RARG, ACSBG1, FAM120AOS, SPANXN2, TMEM87A, CYP1B1, PNPLA8, HIVEP3, SEC14L3, NMI, NACC1, ZBBX, DIPK2A, DHRS12, LGALS2, ZNF281, DSEL, FRK,
FAM47B, TAS2R50, CCDC54, MEPE, RCN2, LZTFL1, SLC10A6, RFNG, ADNP, MCEMP1, CLDN16, THAP2, NLRP13, TTC8, CBX4, G6PC1, CPNE5, WDPCP, SEC31B, DIRAS3, SHCBP1L, ZNF567, C8A, LRRC4, ITGA2,
ABI2, SACK1D, FCRL4, TLE2, IL6, IL12A, B4GALT5, PCDHGA7, FCMR, CTSL, APLN, MARCO, CYTH3, NECAB2, DENND1C, PRSS8, ATXN1L, C4orf51, CASKIN1, THAP6, ZNF592, LMO4, CLCA4, POGLUT1, ZNF782,
RAPGEFL1, LEP, LPAR3, DAP, TENT4B, ZNF641, SULT1C3, SCRN1, ZNF57, BARX1, ADAM2, LMTK2, ERG28, CLGN, GAB1, RAPH1, MSANTD4, SAXO6, TTC31, ENPP4, TAS2R1, SUB1, NFASC, WIPI1, HSPA4L,
RPS6KB1, CATSPER2, SRC, IFNA10, SMAD6, NEK1, DDX50, MYO9B, C12orf42, OLFM4, ZCCHC3, TXNDC12, SNX16, SAA4, QSOX1, STX8, POU2F1, EYA4, SESN2, CRIPT, HMGN4, NCEH1, ZNF433, TNFAIP6, SIRPD,
PNPLA1, CSNK1G1, ASB8, AP4E1, ZNF426, SPTLC2, MAN1B1, KDELR3, CAPZA2, DIAPH1, KIAA1958, BDH1, PRRT2, TP63, ALG5, MSH4, ARFGAP3, ARV1, APOL6, ODF4, DMD, CCR3, CD48, BCL6B, SLAMF1,
CISD2, ZNF570, NHSL3, RPS6KA3, PAGE4, BRD1, STT3B, CLEC4A, AOAH, DYNLRB2, NOX1, TNFSF12, TMEM63C, ZNF213, RIN3, RAP1GDS1, IFT20, LONRF2, CCNJ, DNAJC2, CPD, NR1H3, STOM, RHOG, MAP7,
TMEM71, FAM13B, ZNF587B, PIGW, SPATA9, ZNF629, MED16, TMEM165, ICAM2, OGFOD2, IQCF2, ELOVL7, VAMP4, ELK4, DDAH1, APH1A, NDFIP2, HLA-DRA, FABP3, ZC3H11D, DEFB129, PPP3CC, GCNT1, COMMD4, RAF1,
BECN1, TESPA1, PGAP1, EXT2, RGS16, PAK1, CD244, PTPRB, CTSO, ZNF175, CKAP2, EXTL3, HORMAD1, PLCH1, DSC2, PDE8A, TM4SF18, ZNF563, NPRL2, VN1R1, FKBPL, TMPRSS3, RHEBL1, CEP95, ZNF169,
SYCP1, TMEM248, IRAK2, IFNAR2, SLC19A2, SHC1, HAPLN1, SAXO1, RNASEH1, KTN1, CCDC88A, GHDC, TAF3, CPT1B, TSC1, HHAT, BLOC1S6, SETD1B, LRP2BP, SSR2, EFHD2, GPR52, KLK4, PCDHB14, FNBP1,
SEC11C, FOSL2, ATP5MK, CFAP95, DSTYK, LIPF, USF2, FNBP1L, FAM91A1, RNF10, LIPJ, MOSPD2, YTHDC2, BCAR1, COL4A1, TBATA, C1QTNF8, GSTM3, FAM228A, TMC3, WDR90, RRM2B, FBXO48, GRIK1, ZFAND6,
FSBP, MKS1, ENTPD2, ARHGAP36, RALGAPA2, SPCS1, UGT2B15, LIN9, RPGR, EXOC4, IFNW1, ZNF229, ATOH7, NGFR, SERPINB12, USP16, IGSF3, UBQLNL, LGSN, CSF1, SLC39A11, PYGO1, MS4A12, PLK2, SLC25A30,
FAM193A, FAAP24, NR1H4, SAMTOR, TGIF1, TDRD9, PRSS54, ERVFRD-1, BNIP3, MFAP3, NMT2, AP1S2, SPATA33, COX19, LMOD1, GAS2L2, B3GALNT1, MFSD6, TASP1, CAPSL, NCK1, SH3GL2, HELZ2, PDIA6, RFC1,
TYK2, ZNF28, KRTAP13-1, SPATA7, B4GALT7, PRSS16, MAB21L1, GNA15, HCAR1, POU6F1, TRAT1, MAPKBP1, TNMD, ZFYVE26, BLM, SH3TC1, SLIT2, LRBA, DRC5, KRTAP5-5, ZNF585A, BRK1, KDM4A, NOD1, SLC27A6,
RLN2, CBY2, PSME4, CAPNS2, OTUB1, KRT3, ALG6, UGDH, SYDE1, HNRNPD, RSPO2, HPCA, CCDC148, ZNF83, PRR23C, STX17, GJC2, TRA2A, SERTAD3, SOS1, TSLP, ABITRAM, AK2, PRAME, GTF2A1L,
IL1RAPL1, POLK, ZDHHC18, XPO7, TMC2, GPAT4, TMEM187, CD109, RANBP10, RXFP3, ZNF222, SLC60A1, ABCA10, LIPN, ODAPH, NFYA, MIB1, PFKFB2, CRK, UBE4A, KAT7, GATAD1, ITK, TGFB3, PILRB,
H3-3B, RHEX, SLC12A5, NLGN3, ZNF740, CDK14, LGALS3, MAP2, RRP36, CFAP97, ADCK2, FZD3, DISP3, SCAF11, ZNF610, LRP6, SMIM3, MSR1, KMO, STT3A, GNAI3, CNOT11, ENPP5, THEMIS, NSUN7,
DLGAP5, CCDC93, DOLPP1, HIC1, ZNF808, ASH2L, C4BPA, SESN3, ITGB3BP, PREPL, SLC25A40, WWC2, MAST2, SHOC2, GRIN2D, DIAPH3, ZNF320, GOLGA7B, DCD, CAMK2B, ZDHHC13, GPRASP1, ST7L, LIN7A, EHF,
ARID1A, ANAPC16, EVI2A, C20orf96, DLG5, ME2, ITGAD, AGTR1, SCPEP1, GPR108, PROP1, OPRPN, GPR161, CISH, IDI2, PROSER1, TRAFD1, SMURF2, ERLN, QKI, MPPED2, HSPA13, CARD8, SYCP3, PRR9,
MED23, C6orf52, ZNF615, CC2D1B, MPRIP, SEL1L2, ANKEF1, DYNC1LI2, TTPA, ZSCAN10, TGFB2, CDIP1, PMAIP1, MGAT1, ALG8, SGCG, SDS, SVBP, CDK3, TFG, ZNF300, CEP63, MYL7, MGMT, SPINK9,
HS3ST3A1, BCORL1, PCDHA12, ECT2L, GSTM2, ASCL3, CHURC1, CD63, PREX2, TAF4, SCN8A, ATP8B4, SLC39A14, TJP3, LMF2, ITGA3, GGNBP2, GCAT, ZNF395, LILRA2, WDR72, RALB, INVS, TIPE1, ASH1L,
ABRA, ANGPTL1, ZNF780A, MOAP1, TSC2, TRIO, PPP1R42, TIMP1, CBFB, RNF216, PARP15, PNLDC1, SLC22A15, DCAF4L1, KIF1B, EBLN1, ATP1B4, RTP4, CYFIP1, CCR4, GAB2, MKLN1, TCF20, TRPM6, BMERB1,
HLA-DRB1, KRT37, MED15, GOLGA4, UEVLD, ZNF133, RBP2, SLA2, HILPDA, CEP135, MTFP1, MTERF2, LRRC8A, RBM27, CDKN2A, FZD6, FAAP20, TNS4, POLR3D, MYZAP, HRH4, EGFR, PTCRA, WASL, SMPD3,
ZNF442, HSP90AB1, SYT1, IL36R, KMT2B, CYP2F1, ZDHHC14, TLR9, SEC14L2, CFAP77, NEK5, PAGE5, CNOT6, CCDC38, SLC2A3, MAEA, SH2D1B, ZSCAN20, FAM120A, FIG4, HSD11B1, RGS10, VPS29, CD163L1, IGF1R,
PDE1A, ITGB1BP1, UQCR11, EFEMP2, ABCF3, COL16A1, KEAP1, DCAF8L2, KRABD2, NUFIP2, LMAN1, MXD4, PPP1R14D, COQ9, GNG2, CXCR2, DAO, ADGRD1, MTMR12, CYREN, IL1RAP, CCL1, LSMEM1, TMEM117, RGSL1,
TBCCD1, CXXC1, BEND7, MS4A10, COMMD6, ARHGEF37, ZNF362, XKR9, PTPN22, CMYA5, SULT1B1, GRXCR2, SLC35D2, GNE, PCGF5, SOX9, CTTN, S100B, MYF6, ZNF594, SLC9A9, TRAM1, KLHL9, PXN, KRTCAP2,
BET1, NME8, USP33, TMOD2, GPR25, TMEM212, CEP152, ZNF418, MUC7, FCER1G, ABRACL, TMEM100, PCBP4, GOSR1, ZNF774, PSG9, SLC44A3, ADAM9, UCP2, RSPH1, CD22, KCNJ1, CPAMD8, CR1L, GARIN2,
CBY1, RIMS3, ADAM33, PEX11A, GSTA3, ZNF189, ST8SIA5, CD55, TRMO, SCGB1D2, GNLY, TREM1, P3H1, KIAA0753, MIOX, LEMD2, HS3ST5, C16orf89, TDRD3, GRM3, APOA2, SEMA4B, CNTN2, FAM53A, RSBN1L,
TP53I3, ARID4B, SGPP2, FAM204A, DLL1, CACNB1, EXT1, TNFAIP1, PPID, RBM12, TIGD4, SERPINB8, MBNL1, C22orf15, SIRPB1, CSDE1, MARK2, SPINT3, STAG1, USP32, LCE3C, NT5DC3, DOLK, SPATA22, CBX5,
NDFIP1, SPOCD1, TAS2R30, BHLHA9, VEZF1, ZNF691, MPZ, TBX3, TMEM178A, ZNF613, CARD14, FIBIN, ZNF37A, TACC1, HS2ST1, MTERF1, MFSD11, CHFR, ARPC2, TM2D1, MRPL30, ZNF707, NDUFAF2, CYP3A4, DNAJB1,
QPCTL, BCL2A1, ZC3H15, FAM53B, BAIAP3, BTN3A1, ZNF699, PIK3R4, SPATA17, SLC41A1, ACP6, ZMYND8, MAPK1, IFT81, MGAT4C, STXBP5, AKAP8, HEXIM1, PSD3, TUBB2B, SNX32, TLR7, TMEM215, TEX36, PRKRIP1,
AGR3, ZFAT, FPR2, MRRF, HTR3E, RAD18, KRTAP19-6, PTTG1, ATP1A4, RUNX1, PRMT9, KIR3DL3, TMEM126B, SPATA12, GHRHR, RHOJ, NXPE4, STX3, RNF40, FMNL1, LRRC40, ANXA3, NAV1, CDK13, SSR3,
MTNAP1, WBP1L, PCDHGC4, RANBP9, KAT14, VPREB1, CAMLG, AKIRIN1, ORC2, SYNCRIP, PLSCR2, GKAP1, CALHM3, DESI2, VMA21, CYP8B1, GALK2, CELF1, GANC, MMP8, KANSL1L, SEC62, MATCAP2, ILK, AUP1,
DDRGK1, BCL2L12, OPN5, ZNF441, PJA2, RALGPS1, TMEM186, PC, MED13L, PLCD1, S100PBP, CFAP44, METTL5, PSTPIP1, MYCBPAP, HAT1, ABCA6, FERRY3, SYNPR, MICB, NCSTN, SHMT2, COG2, BIRC3, SERP1,
RLF, SMARCC1, DOC2A, RMI2, ADAM12, ANXA5, LRRC8C, HDAC7, ZBTB7A, STAP1, KLHDC8A, CCDC17, PAXIP1, TEX46, DYNLT1, ZFP36L2, ZFP36L1, SIPA1L1, CLIC5, CIB4, ZNF773, TMEM207, NFIB, SPA17, TBC1D13,
SETDB2, KLHL34, ZSCAN25, CD82, NANOGNB, ARHGEF2, SMR3A, TMEM18, UTP14C, CD96, CCP110, TMEM167A, TMOD3, LRRFIP1, FBXO34, PCGF1, ICA1, TNFRSF11A, STAT3, LARP1, TMEM167B, TTLL6, SPATA6L, RNF151, LCA5L,
PIK3C2G, ANKMY1, BNIP5, CDC20B, NAA80, COL4A3, AFM
